Organism: Mus musculus
Source: Alliance of Genome Resources disease annotations
Evidence codes: IEA electronic annotation

Associated genes (1):
- Ugt1a1 (UDP glucuronosyltransferase 1 family, polypeptide A1): implicated via orthology, IEA based on UGT1A1 (Hsa)

Disease: Gilbert syndrome
A bilirubin metabolic disorder that involves elevated levels of unconjugated bilirubin as bilirubin is not being conjugated as a result of reduced glucuronyltransferase activity.
Identifier: DOID:2739
Synonyms: Arias type hyperbilirubinemia; constitutional hyperbilirubinemia; constitutional liver dysfunction; Familial Nonhemolytic Jaundice; Gilbert's Disease; Gilbert's Syndrome
Parent terms: is a bilirubin metabolic disorder; is a Hereditary Hyperbilirubinemia
